negative regulation of blood pressure
Macaca mulatta, Gene Ontology annotations

Any process in which the force of blood traveling through the circulatory system is decreased.

Identifier: GO:0045776
Synonyms: down regulation of blood pressure; down-regulation of blood pressure; downregulation of blood pressure
Parent terms: is a regulation of blood pressure
Child terms with annotated genes: negative regulation of systemic arterial blood pressure (7)
Aspect: biological process
Evidence codes: IBA biological aspect of ancestor; IEA electronic annotation; ISS sequence or structural similarity

Genes annotated directly (4):
- NOS3 (nitric oxide synthase 3): involved in, IBA
- NOS2 (nitric oxide synthase 2): involved in, IBA
- ADIPOQ (adiponectin, C1Q and collagen domain containing): involved in, IEA; ISS
- NOS1 (nitric oxide synthase 1): involved in, IBA

Genes annotated directly: involved in, IEA (4):
- LOC708732 (free fatty acid receptor 3)
- NPPA (natriuretic peptide A)
- RNLS (renalase, FAD dependent amine oxidase)
- SCPEP1 (serine carboxypeptidase 1)

Further genes annotated to more specific terms (6):
ADRB1, ADRB2, ADRB3, BMPR2, GPR37L1, NPPB
